Organism: Homo sapiens
Source: GeneSigDB
Tissue: Breast
Study organism: Human
Platform: affy_U133A
Source paper: PMID 16144925, Table11

Genes (39):
KLK10 KRT6A SLC4A10 JUP SERPINE1 RTN1 RP1-99E18.2 APBB2 PARD3 SPON1 ACOX2 AC002094.1 SWAP70 CPS1 SDC2 RAB31 NNMT TCIRG1 HP IGFBP4 SLC27A2 GREB1 EPB41L3 FABP4 FN1
CCR1 COL6A3 NPY1R CYP1B1 ADGRL3 CALD1 DEFB1 COL4A1 PVALB PLA2G4A TNC ADH1B DAB2 PTGER4

Signature: Breast_Yang05_39genes
Table 1. Top 33 genes associated with erlotinib treatment in EGFR-negative tumors * Paired t test
